# Multifunctional Anion Exchangers R-HSA-427601

Organism: Homo sapiens
Source: Enrichr library Reactome 2022
Set type: genes taking part in a curated pathway
Resource: https://reactome.org/download-data

Genes (9):
- SLC26A1 (solute carrier family 26 member 1)
- SLC26A11 (solute carrier family 26 member 11)
- SLC26A2 (solute carrier family 26 member 2)
- SLC26A3 (solute carrier family 26 member 3)
- SLC26A4 (solute carrier family 26 member 4)
- SLC26A6 (solute carrier family 26 member 6)
- SLC26A7 (solute carrier family 26 member 7)
- SLC26A9 (solute carrier family 26 member 9)
- SLC5A12 (solute carrier family 5 member 12)
